G-protein beta WD-40 repeat
Homo sapiens, Harmonizome dataset InterPro Predicted Protein Domain Annotations

Link: https://www.ebi.ac.uk/interpro/entry/IPR020472
Set type: protein domain
Association: protein-protein domain associations by sequence similarity to domain signatures
Measurement: association by computational motif search

Genes (84):
GNB5 WDFY2 RBBP4 FBXW2 LOC102724159 RACK1 PLRG1 SMU1 SKIC8 PAK1IP1 FBXW7 ATG16L2 APAF1 TBL1Y FBXW11 POC1B RAE1 RRP9 TAF5L GNB3 FBXW9 COPA WDR48 WDR5 TBL2
STRN4 GNB2 FBXW10 WDR44 WDR49 WSB2 PWP1 DCAF11 KATNB1 PAFAH1B1 PRPF4 WDR37 WDR31 WDFY1 WSB1 WDR1 WDR12 ATG16L1 WDR17 NLE1 STRAP WDR83 WDR82 TRAF7 STRN
WDR86 THOC3 POC1A MLST8 SNRNP40 WDR88 PAAF1 TBL3 FBXW10B PRPF19 BTRC WDR38 DAW1 WDSUB1 BUB3 TAF5 GNB4 CORO7 RBBP7 WDR3 WDR41 GRWD1 WDR18 SPAG16 COPB2
ERCC8 STRN3 WDR5B SEH1L GEMIN5 GNB1 TBL1X PEX7 TBL1XR1
